Organism: Homo sapiens
Source: Human Reference Atlas ASCT+B tables
Organ: allen brain
References: Bakken, Trygve E et al. 2021. “Comparative Cellular Analysis of Motor Cortex in Human, Marmoset and Mouse.” Nature 598 (7879): 111–19. https://doi.org/10.1038/s41586-021-03465-8.; https://doi.org/10.1038/s41586-021-03465-8

Gene markers (2):
COL19A1, TRPM3

Cell type: Inh L5-6 SST ISX, allen brain
Located in: Primary motor cortex
